Organism: Homo sapiens
Source: GTRD 20.06 (part 8 of 9)
Method: at least one ChIP-seq meta-cluster of the factor in the promoter, -1000 to +100 bp from the transcription start site

Bound genes, continued:
SYNGR2, RPS16P6, NCKIPSD, EXOC6, TMEM200B, SLAMF1, TYW1B, SMASR, ROR1-AS1, RIMS2, ARID1A, MESP1, PTPDC1, RNA5SP38, ATG10, AC011731.1, AC127459.1, ZNF702P, AC114271.1, TMEM138, METTL25B, ENSG00000228917, TRIM6-TRIM34, ENSG00000259692, GTF2IP11,
LINC01585, ENSG00000257683, MYL5, FIBP, MLXIP, GALK2, ZFX, PPFIA1, CLIC3, USP40, ITGB6, AC087633.1, ENSG00000249249, ITPR1, ENSG00000260404, SNTA1, ZNF625, ENSG00000213148, ENSG00000267778, NCOA3, ENSG00000280060, AC015712.1, FADS2, TRBV14, BRINP2,
TPSD1, KCNB1, THAP5, CCDC71L, CCAR1, ZNF74, MIR200C, COPB1, ENSG00000280035, SLC35D2, DDIT4, HAUS2, LPO, DCXR-DT, CLN6, GGA3, ENSG00000260338, ENSG00000234496, KCNH5, LPGAT1, ATM, USH1G, DLG2, VTCN1, AL139286.2,
ENSG00000229652, NUDT6, ENSG00000239332, AC002550.2, ENSG00000251435, RPL32P27, PCNX4, BATF3, TSLIG3C, ENSG00000283525, CENPI, GDPD2, ARL16, GZMB, ENSG00000274310, TSEN2, RPL13P5, LINC00293, PDE11A, ZNF709, DDX19B, WDR35, CLDN6, ENSG00000261265, MPDZ,
SIRT2, GBA2, AL592114.3, SEMA6D, MYH11, ENSG00000257477, BAK1, RRS1, LAIR1, AC020922.4, KRT75, UBA3, AL691403.2, LOC730338, ID3, ENSG00000279513, SCD, TMSB4XP4, AC073610.2, TMC6, ZFP30, MTREX, KDM7A, ERN1, ENSG00000232787,
ENSG00000227946, ZNF568, SMIM31, PRPH, PIK3R3, MAN1A2, ENSG00000231276, AC092920.1, TTYH1, GDPD5, RGS10, ENSG00000227300, RN7SKP9, STAG2, SNX30, ADNP2, ZMAT4, TRAPPC2, SEL1L2, C10orf88, DNAH17, MAP4K1-AS1, RPS6P22, TGILR, TRIM28,
WDR18, RHOJ, ENSG00000218586, ZNF213-AS1, EFHB, MMGT1, MRPL57, PHAX, PDLIM4, PLAU, SMOX, AC124069.1, ZBTB24, ENSG00000214145, ZUP1, ZNF134, TPRG1, ENSG00000283580, GEMIN4, LYPD1, ENSG00000267147, DCK, GPR176-DT, TBCEL, DUT-AS1,
CD79A, TMEM140, FMR1, ATP5MC1, SERPINF1, DACT1, GMPSP1, CRYM, CAAP1, RNASE6, CRLF2, ENSG00000254223, MCF2L2, MPV17L2, SNORA73A, AC022784.3, TSACC, HPGD, DIAPH2-AS1, KRT18P12, MICU2, HSD17B14, SYNPO, UBP1, CCT6A,
STC2, AC022182.1, SPTBN5, CMTM8, ZNF503, STAC3, MOG, EPB41, SCFD2, SNORA57, RSPRY1, DPYSL2, ENSG00000274562, RNU6-1291P, KCTD2, MAD2L1, RN7SL531P, CNGA1, ENSG00000266969, HR, ENSG00000274154, MTCO3P12, ENSG00000260082, AP000697.1, LINC01778,
ENSG00000256004, KLHDC10, ENSG00000261045, ENSG00000256028, PLEKHG2, ANKLE1, ENSG00000281039, AP2A1, RN7SKP193, ZNF721, POU4F3, RBM7, PCDHGA11, LINC01433, CLEC7A, MEF2C-AS1, LINC02218, EXOSC8P1, ZNF212, MAFF, DEPDC1, ABHD11, NDFIP1, DMRTB1, AL590666.3,
LINC00261, RNA5SP155, RHBDF2, ENSG00000225762, PPP1R14B, IL23A, RNU6-919P, SLC41A3-AS1, DDX24, ARL8B, AC092687.2, ENSG00000176912, ENSG00000268163, STK32B, ZDHHC1, ENSG00000249741, ACP3, CATSPERT, ARPC1A, PDLIM7, FKBP14, PKD2L2, ZMYND12, PANDAR, LOC107984851,
ENSG00000271484, LENG1, RALGPS1, HDAC8, RNASEK, RAPGEF3, MTX3, PLAT, ANKRD13D, NT5DC2, ZNF652, GOSR2, GRK6, TM9SF3, PRKCE, RFXAP, SBSN, ENSG00000215067, FIGNL1, HECW2-AS1, ZNF575, AC087289.2, MIR374A, MGAT2, SLC20A2,
PYGM, RUNDC3B, SRC, MEIKIN, CERS5, ENSG00000255104, ENSG00000252238, NAXD-AS1, ZNF773, ENSG00000278982, SDAD1P1, AC138123.1, ACY1, EEA1, BTG2, ERG, SPIN3, ENSG00000230886, GNPNAT1, SELENOOLP, ENSG00000259579, ENSG00000280168, PLBD1, PRUNE2, ENSG00000267598,
RTCA, RN7SL32P, SRP14-DT, MIR6779, PLA2G2E, ABI1, ENSG00000233352, C1QBP, COMT, POU2AF3, GRIN2D, ASB2, CFAP90, AC108134.2, ABHD13, MIR155HG, WSB1, AP000997.2, ZNF296, NPM2, ZNF526, PTDSS2, NELFE, ACADSB, ACSL3,
MIGA1, ENSG00000260018, P2RY11, SERTM2, RB1-DT, NOVA2, ATP1B3, ENSG00000258941, SNHG4, ENSG00000226540, MAPKBP1, MSRB1, LNCOC1, LACTB2, DERA, NACA, HYAL3, SLFNL1-AS1, LOC105377329, THBS3, C11orf52, ESPL1, ETV3L, KEAP1, KCTD15,
DOHH, ENSG00000266256, ACSS2, ENSG00000264920, LOC105372988, TDRD1, ALG1L10P, MARCHF6, ENSG00000233858, TMED8, RPL36, PRAME-AS, ABT1, SORBS2-AS1, AC017100.1, ENSG00000277718, ANKHD1-DT, CCT6P1, ASH1L-AS1, ENSG00000280300, SEMA6C, ENSG00000224968, ENSG00000238279, TMEM120A, ZNF672,
WASL-DT, CCT3, ADIG, CORO2A, ADAM9, PLD6, ENSG00000280134, ATP1A4, CHCHD10, BBS7-DT, NUP205, ENSG00000250048, METAP1D, MRPS9-AS1, KIF9, BARD1, PLEKHG1, SNORD49A, ENSG00000277269, TENT5A, ZNF616, ENSG00000224220, NHLH2, FAM151B-DT, CA13,
PRAC2, ADGRB2, ENSG00000237021, ENSG00000226355, ENSG00000232554, AL513320.1, OFD1, LINC00880, ENSG00000267395, CENPO, C1orf54, NAA10, ENSG00000253823, GSTO2, ZSWIM4, RARG, STEAP2-AS1, AGBL5, PDP1, TREML4, LDLRAD3, DZIP1, LINC02609, RNU6-1180P, CSTPP1,
POLR2L, LRRC41, DMXL2, AC021016.3, LSM11, TANK, POLR2E, DYNLL1, WDR38, MS4A15, PMS2P4, ENSG00000212127, GNE, FKBP4, IZUMO1, TRAJ56, KRTAP12-3, TAX1BP3, SLC1A4, ENSG00000273047, MPHOSPH10P1, TNFRSF10B-AS1, LINC01460, SAXO6, ZNF256,
MROH7, ENSG00000259171, ZNF565, AP001269.4, RELB, CCNB3, AP1AR, ASB16-AS1, PLAAT1, CCNT1, CAPN8, ADCY7, THOC7, ENSG00000278404, STARD9, C1orf50, SLC19A1, INGX, DUSP6, ENSG00000229723, ENSG00000283535, ARHGEF4, ENSG00000236269, DNAAF5, UBE2K,
AC211476.2, HK2, CIMIP5, SLC30A5, UBTD1, CCDC34, AC018761.3, PTPN4, ZNF230-DT, TIMM17B, TRIR, RN7SL411P, BCR, LOC105369911, ACCS, HAPLN1, ZNRD2, ZBTB20-AS4, HSP90AB1, CD151, ENSG00000253546, ENSG00000269939, EIF2B4, RNU6-107P, ENSG00000232063,
ESYT2, RPL36AP14, ENSG00000279344, TMEM63A, ENSG00000234685, BZW1-AS1, SLC48A1, LINC00652, PMCH, CXCR3, ATP6V1F, GNAQ, TRIM21, MIR548H3, LOC105371430, TRAP1, CLDN7, VEGFD, AC112220.2, SNORD118, AL360182.2, COX7CP3, ENSG00000267325, CD79B, PRMT8,
ENSG00000278986, C20orf141, GORAB, PPP1R35, ENSG00000227910, LZTS2, C6orf120, TULP3, RPSA, CAMK1, SLC7A3, NRSN2-AS1, LOC105369885, ENSG00000258790, MYO3B-AS1, RN7SL555P, SLC25A17, SLC45A2, RNU6-277P, TRBJ2-1, ZNF503-AS1, PAK1, ANKRD53, ANP32E, TRGV9,
METTL18, WRNIP1, PRSS57, ENSG00000254979, PALM2, EEF1E1, MIR4418, CIBAR1, FBXO45, DPY19L3-DT, ANKRD18B, RCCD1, NCLN, ENSG00000280354, AC009720.1, PIP5K1C, AC067930.3, AP005329.3, PTGR1, LST1, PLCE1, ZNF273, SLCO6A1, NVL, AC013726.1,
AC244250.1, FAM193B, LOC105372710, UBR5, PITRM1, TNFSF12, TMED7-TICAM2, TMED7, RNU6-1160P, COX4I1, CDC25B, MRPL4, ENSG00000261804, ENSG00000224647, RAN, AKAP2, CSNK1G3, ENSG00000237163, RELCH, RPL28, AC000403.1, ZSCAN10, SRGAP3, RPAP2, SPINK4,
AC009097.4, MTCH1, BYSL, MT-CO3, ENSG00000243302, KIZ, MIR3195, TRPC4, C4orf46, STIM2, ENSG00000279073, ZNF766, C1orf159, RBM33-DT, RBMS1, EMC9, TUFM, TGFB2, CAT, SGCA, THAP12, TMEM8B, VPS39, MARCO, RNA5SP146,
ENSG00000260608, ESS2, MIR4692, PRKY, AC016907.2, MIR6865, RNU2-37P, MIR3913-1, ITGAL, FAM222A, AC010761.2, ANKS3, LARP4B, PFN2, SFRP2, PPP1CC, GMNC, ALG10B, AC009163.7, INPP4B, ENSG00000238224, ENSG00000267144, ARIH2, LOC101927018, ZNF366,
MTND5P8, ENSG00000267299, MFF, HSPBP1, PALM2AKAP2-AS1, P4HA2, LINC02449, COIL, GTSE1-DT, MYDGF, TIMM8B, AC090044.1, RNU4-38P, AC079949.2, TBC1D10B, AL450344.3, BRCA2, MCTS1, AIFM1, ENSG00000118990, SNAP23, TAF15, TICRR, AC005606.2, AC005828.4,
STPG4, RAP2A, ENSG00000267446, SCAP, ENSG00000255469, FAXDC2, AC005256.1, RAE1, GPR22, TMEM107, TAL1, TRMT1, ENSG00000259595, EPHB4, RDH13, ZBTB33, TRIM22, AL118508.2, ENSG00000280890, CT45A10, AL020996.1, UCHL1-DT, ZNF260, RAP2C, POLRMT,
GID4, MIR4748, RN7SL454P, DPF2, CES5A, AC106028.2, HPCAL1, USP14, VAV1, ZNF607, AC068987.2, USP7, PAGR1, PPM1F, ENSG00000224093, RPL21P122, LINC02202, ZNF692-DT, CUL4A, AC016745.2, ARMCX4, OR10Q2P, ENSG00000270673, GIMAP4, AKR7A3,
COMMD3-BMI1, SPATA7, HCCS-DT, ARL4A, MT-TD, CR1L, KLHDC8A, FRRS1, ENSG00000112541, ENSG00000251374, PEX3, RHOBTB2-AS1, ZNF649, ZNF324, TGOLN2, SELENOP, LIPE, ENSG00000177738, CNOT7, ENPP3, SLC7A6, TNFRSF1B, MIMT1, SPSB1, NUP98,
ENSG00000266520, MASCRNA, TMEM258, RECK, SOX1-OT, SLC25A3, NUP160, AP003043.1, CAVIN3, AC110011.1, AC243829.2, MAFK, WDR3, AP003100.1, TBC1D13, AF107885.2, AC118755.1, AMDHD2, AC126118.1, CDH23, CSTF3, HAPSTR1, VMA12, TMEM50B, ENSG00000267604,
CSHL1, RPA3, BNIP1, AC009120.5, NETO2, MFAP2, USP29, PRKCQ-AS1, MT-TL1, NKTR, MUL1, ATP5MF-PTCD1, CCDC15, STRA6, WBP2, MIR4505, RIOX2, CHGB, ENSG00000273025, SMPD3, ENTPD6, D2HGDH, RNA5SP89, CD81-AS1, ANKRD54,
HSPG2, L3MBTL2, TMTC3, ENSG00000259621, PPIL2, ZNF544, STX12, ENSG00000271418, RNF13, EPHA3, PMF1-BGLAP, ARL6IP4, RNU6-570P, FXR1, COG7, AL662884.1, MNMIP1, LINC02541, CHRDL2, C1orf226, LRRCC1, ENSG00000264057, ACRBP, HERPUD2-AS1, WNT1,
KTI12, MLXIPL, VAV3, HELB, ENSG00000222439, AL157400.3, AC019349.1, HACL2, USO1, PGS1, B4GALT4, DDX60L, HAUS6, AL121672.3, ENSG00000231712, ZNF394, ZBTB22, SNORD114-28, AC022034.4, LINC03023, LINC01914, EPB41L2, FAM168A, PPP5D1P, ENSG00000259475,
MOCS2-DT, TCTN1, CELA2B, ENSG00000201581, DPH2, IK, HHIPL2, SMARCD3, ESPN, MMRN1, BST2, LINC01350, RNU5E-4P, ENSG00000261604, ASB5, CCNF, AP001180.2, DONSON, USP3-AS1, TIMM50, ENSG00000279925, SAMD11, RSPH3, TACC1, ENSG00000275945,
STT3B, NDUFA5P3, HMGA2-AS1, DZIP3, RPS3AP42, PPIB, PRMT5-DT, AC005921.2, ABR, AC087239.1, PIK3CD, TYSND1, EMSY, GCHFR, SPATA24, PWWP3A, DLK2, U47924.1, LOC124904542, ENSG00000223797, AL132712.1, ZDHHC7, ANGPTL4, NOP10, ZNF493,
ENSG00000232203, NHERF2, FAR2-AS1, SIRT4, MRPL14, TESK2, AC079015.1, ENSG00000229694, LOC101929698, ENSG00000279489, AP2S1, PRPF19, ENSG00000273272, DESI2, IL21R, CDK10, GPALPP1, ENSG00000230695, ESYT1, AP000692.2, ACAD10, CLYBL, CTNND2, TRUB1, ERCC1,
LINC00343, NMRAL2P, PSMB7, PARD3, BOC, AL035691.1, VPS53, ENSG00000268744, NPRL2, UBE2E1, PTEN, BLVRA, CDC7, ENSG00000243832, BRD7, ENSG00000230198, CABLES2, RRM2B, MRPL42, ENSG00000166104, LSM7, KRT16P5, HTR3D, INTS5, TRPC4AP,
MIR425, SRSF8, PIH1D2, TMEM131L, ENSG00000234811, NOM1, TEP1, ELL, ENSG00000234350, MED18, ENSG00000105694, FKBP3, ENSG00000233672, CTBP1, ZNF496, OSBPL7, PIWIL4-AS1, TUT7, AZU1, AC025766.1, DDTP1, INCENP, AL121761.1, GRK3, ENSG00000280362,
NICN1, PIK3C2B, ZNF800, ENSG00000283669, MKS1, ENSG00000229585, ASZ1, FAM86KP, ZCCHC9, UBE2W, ZBTB14, USP9X, RNU2-63P, GEMIN6, TMEM126A, ING2-DT, AIF1L, ENSG00000254140, ANKRD35, S100A4, RNU5A-8P, AC108449.2, PLCG1, ENSG00000279865, MIF4GD,
GGT6, SNHG15, ENSG00000249096, SLC38A4-AS1, UCKL1, TSC2, ENSG00000272269, MMS22L, FOXI1, IFIT1, ITFG1, ENSG00000278400, ENSG00000239899, CDYL-AS1, WASHC2FP, ENSG00000231622, CENPE, SCAPER, DHCR24, WRAP73, ENSG00000151327, ENSG00000253822, ALPP, FAM120A, NCAM1,
ENSG00000216624, SMARCA1, LAGE3, ENSG00000243810, AC022784.6, RBBP5, ENSG00000240231, FGL2, ENC1, ENSG00000280050, AL160408.4, MID1, SEPTIN8, WDR72, ZBED5-AS1, DNAAF11, ADSS1, RRAGC-DT, ENSG00000253852, PGBD2, COA6-AS1, SPMIP4, PHACTR2, SH3PXD2A, AC091962.1,
ANKIB1, ENSG00000279858, LINC01732, CIZ1, HLX-AS1, CDK2, MMP2, CHILL1, DDB1, URGCP, USP13, LOC124903037, ENSG00000248493, EDIL3-DT, LOC124906712, LOC375196, ADAMTS4, ST7-OT4, UBXN10, IL24, AC021491.1, ENSG00000279742, ZSCAN30, SFTA2, ENSG00000231392,
DOCK5, DLL4, PPP1R2, FBXO17, EVPL, ADAM19, KIR3DX1, AOPEP, SEC23B, DIS3L2, ZFHX3-AS1, ACTR3B, LINC01629, SPSB4, AP003400.1, AC114321.1, TIGD6, FGF14, RPL39, LINC00960, SDHAF3, ZNF688, CRYZ, RARRES1, AF015720.1,
TYROBP, ENSG00000272104, SLC18A1, H2BC21, NIN, ENSG00000234193, ENSG00000218976, RBM10, SEC16A, C2CD4A, COL4A2-AS2, ENSG00000278952, ENSG00000218772, CRYBB2, ICOS, H2AC17, KLHL27, RNA5SP250, NDUFB2, SKAP2, CROCC2, ING1, LOC124902324, LARGE2, AC015802.1,
FLNA, ENSG00000283000, CU104787.1, ZNF93, CPAMD8, ENSG00000272734, ACBD5, FUCA2, PRSS35, MIR4524A, OCLN, ENSG00000233047, CTU2, RAD9A, ENSG00000279748, GLIPR1, NUCKS1P1, RN7SKP219, VEZT, SLC11A1, GIPC1, ZNF542P, EHBP1, XPOT, PTPRD-AS1,
SNHG5, ARL14, AC008507.2, LY86, DEAF1, PLOD3, ENSG00000199927, CD99L2, AC103996.3, DEMA1, VSIR, CECR2, AMOT, ELP5, WDR70, ENSG00000259066, PXN-AS1, AC137936.1, LCP2, HOXA7, ATAD5, ENSG00000255065, ZNF35, NALCN, GTF2I,
TYR, METTL8, MIR421, CNTNAP1, AEN, LNCBRM, LINC01978, EXOC2, ZNF268, KAT6A, COX18, TMEM121B, CTU1, MIR3973, KCNE4, ANKRD12, MRPL20-AS1, CPLX1, TEX14BP, ENSG00000225979, SAMSN1-AS1, NANOS3, TRIM44, OAZ2, LINC01036,
SRP72, ENSG00000233081, AC106791.2, FRYL, ENSG00000271810, TG, TNNI1, AL512274.1, ENSG00000273270, CSF1R, CTLA4, RNA5SP237, ENSG00000279491, DMP1-AS1, MRPS27, ENSG00000260908, ENSG00000197943, CCL3L3, ATP11C, GALC, ZNF14, ARPC5L, ENSG00000229758, ENSG00000259691, EIF1AX,
ENSG00000257763, HTR7P1, ENSG00000257355, ENSG00000250634, ARHGEF38, LINC00578, ENSG00000237092, ARAP1-AS2, INTS15, ENSG00000271302, TUSC2, MADCAM1, BMI1, MAPK11, HOXA1, IGHA1, RMND1, AC097478.2, RPL34P22, RNF220, AL033384.1, ZNF600, LINC00515, OTUD6B, DYNC1LI1,
LINC01013, ARHGAP29, AC021237.1, LOC101927822, LINC00682, EIF3D, ENSG00000272562, TRPM7, AC027088.2, CCDC134, IL12B, ENSG00000250906, AC022098.2, RNU6-859P, EPPK1, ENSG00000223768, PAK6-AS1, ENSG00000230312, EXD2, AC004946.2, MNDA, ATG7, AC100793.2, SLC23A2, RHOG,
ENSG00000234279, GIPC2, AC087477.5, LCN8, PTPN23-DT, ENSG00000237892, PRO1804, CDH2, PLAA, ENSG00000272259, LINC01305, LTO1, TNFRSF12A, RUNDC3A, CCL3-AS1, AL163953.1, AC022145.1, ARL4C, ZCCHC12, SLBP, SASH3, MIR3178, AL390816.1, MX2, RASGRP4,
LOC124907748, HS3ST1, BCL2, ERC1, NOLC1, AC027796.1, PDE4D, RNU7-195P, RNU6-1069P, CTNNA1-AS1, ENSG00000236333, PRSS30P, RAD51B, GARRE1, ACAD11, Z97198.1, ENSG00000272274, ENSG00000230955, CLPP, PM20D2, HEPHL1, TOR3A, ACAA1, TTC27, SLC39A11,
PSMD4, ENSG00000260281, SHLD2, ENSG00000264575, ARHGEF1, CC2D1B, RNU6-724P, IMPA2, MYCBP2, LOC100419293, AC018607.1, CST3, ENSG00000259269, C3, ENSG00000266907, TASL, PADI2, ENSG00000267764, MIRLET7IHG, ENSG00000280303, DNAJA1, CALML4, AL353708.1, MIR4531, ENSG00000247324,
GMIP, MIR548AJ1, GPR85, FUOM, EPB41L4B, ENSG00000259319, SUB1, ENSG00000203546, CACTIN-AS1, SMARCAD1-DT, LIG3, EWSR1, UPRT, PXMP4, GNAI3, EDF1, OOSP1P1, SLC25A36, LRFN4, LINC00477, ENSG00000258539, SLC22A20P, MLH3, SELENBP1, TOX2,
LINC00926, AL356414.1, MIR3936HG, IRX5, GPR155, HSD52, INTS6-AS1, PFKP, ENSG00000234233, ENSG00000258427, LINC02652, MIR8086, AC055764.2, OXER1, FCHSD1, RPRD2, ENSG00000267561, MIR130AHG, PBX3, NDUFS3, OBI1-AS1, MKX, ENSG00000253688, SPNS1, CREB3L1,
RAMP2-AS1, LOC124901861, NATD1, AC008914.1, MRPS31P5, DDX49, DDX11-AS1, ENSG00000269961, CTSZ, MYO1D, ENSG00000279450, ADAMTS13, ENSG00000233644, INTS6L, EMBP1, ERGIC3, DNM3, AK1, KATNBL1, OTUD1, ENSG00000230953, LOC107984574, ENDOD1, ENSG00000280121, IGSF3,
LINC02985, IL23R, RPL36A-HNRNPH2, AL356752.1, RN7SL418P, RPS21-DT, USP10, NSUN7, GFOD3P, ATXN7L1, PPARG, HSPB2-C11orf52, ENSG00000273432, AGO4, MRPS6, AC011518.1, C11orf96, PANK4, ENSG00000226243, NRP1, ABCB10, PLOD1, DENND2A, MDC1, SGK3,
ADAMTS7, CLCA2, LINC00240, RN7SL600P, SLC44A1, AC089998.4, ITGBL1, RNA5SP459, NUBP1, TAF6, LGALS8-AS1, NCOA4, EML2-AS1, B3GAT3, GNB2, ENSG00000248846, HAUS8, BTBD1, CNST, ENSG00000224238, LILRB5, DSTN, AL137078.2, MAPT, S100B,
LINC01787, LETM1, GAS7, DBN1, ENSG00000265888, MIR4706, STATH, ENSG00000176124, LURAP1L-AS1, ENSG00000273331, LRRN4CL, FSCN3, AC007991.2, SUCLA2-AS1, ENSG00000205105, SLC35E4, LINC00472, ENSG00000236617, TFRC, TMBIM6, ZNHIT3, SART3, LMBR1, AC091133.3, HDAC3,
ENSG00000269588, AL355310.1, SLC6A12, PPEF1, LOC124909446, ENSG00000255159, MIR938, ENSG00000280277, MAGI1-IT1, ENSG00000238755, STEEP1, AC011481.1, PALS2, SHARPIN, PAPOLG, DYRK2, ENSG00000236153, ENSG00000279628, NPHP3-AS1, OSGEPL1-AS1, STARD3NL, CYP4B1, DNAJB14, RHOT2, ENSG00000255136,
RTF2, MIR3165, TAF11, NCAPH, AC015802.4, CTNNA1, MZT2B, VPS13B-DT, MRFAP1, RNU6-826P, PSMA8, ZNF98, MIR545, KDELR1, ENSG00000279430, TMEM121, LMO4, MAST4, ENSG00000253261, ENSG00000219758, DMTF1, STMN3, MARK4, SLC35G2, NEDD4,
NME3, LINC03033, DRC1, AP5Z1, STAG3, LOC124900410, MID1IP1, ZNF740, AL049597.2, ZBTB32, U2SURP-AS1, KRTAP5-14P, AL354861.2, C19orf38, PHF5A, RDH11, LOC124902280, ERMP1, DGKZ, TRIM16, LINC01159, STX3, BMS1P4, ENSG00000259349, ERBB2,
ENSG00000261437, LRPPRC, EMP1, ENSG00000272442, FCRL3, H4C3, SLC38A11, FHAD1, USP30, NDUFA6-DT, NRBP1, ENSG00000228340, PROK2, SERTAD2, ENSG00000227799, MED4, PLCL2, VPS25, BCKDK, RPL23AP8, RNU6-925P, ENSG00000235072, LOC112268136, AC120498.9, PTK2,
AC005013.1, ENSG00000279821, SLC14A2, GFI1, RNU6-1238P, EVI5, ENSG00000276412, TENM4-AS1, LMCD1, NDUFB6, ENSG00000225642, AHCYL2, TUBAP10, ANK1, PLEKHH3, COX10-DT, SPMIP8, LINC02817, ITM2C, STK10, CCDC32, ENSG00000249149, MECR, AC078850.2, DCXR,
H3P41, DRC2, ENSG00000282508, ENSG00000260549, ENSG00000226952, SLC17A6, CDC50A, C1orf74, SSPOP, ARMH4, RPL18, SMARCAD1, SURF4, ENSG00000258376, SMG1P1, TBX1, MIR3199-2, ACLY, ADH5, RN7SL473P, ENSG00000257800, LINC02870, SEC31A, PRRT1, SPTB,
CARHSP1, PEX19, ENSG00000268889, RALGAPA2, FLJ46284, AC137630.3, FKBP2, SIK3, OR6C70, AXIN1, NEK10, MTRR, ENSG00000215304, TSLIG1, EIF2S1, EPC1, ENSG00000260209, OVOL1-AS1, SNORA24B, ENSG00000186047, ENSG00000226386, USP24, NFE2L1-DT, DUSP28, UBE2E3,
GTF3AP2, PRPF39, RUMY4, PRR4, POLQ, AP005432.2, ENSG00000223650, SPEF1, CBX5, TBL2, AC006064.1, DDX39BP2, SPRYD4, HBEGF, LSR, COPS5, SPATA33, ZNF26, AC018926.1, ENSG00000283515, API5, SEC61A1, ENSG00000142539, ZNF783, RNF167,
TOX4, HAP1, BEGAIN, SNORD46, ENSG00000269954, TUBB6, ARL15, LOC100130357, ENSG00000272662, DIP2A, ENSG00000246334, ARAF, VAMP4, NCR3, PRRT3-AS1, ENSG00000280152, C17orf107, MRPL46, HRH1, WDR82, ENSG00000265293, MYNN, IGF2BP1, GPR55, ENSG00000274823,
KANTR, ENSG00000238042, CDKAL1, AC025580.3, SLC31A2, ULBP2, PRSS27, PKP4-AS1, ENSG00000263873, IRAK1BP1, LHX6, ENSG00000178081, AC106874.1, CNIH3, RIBC2, RPS20P28, AL356859.1, ST18, RPA2, AC026124.2, FMO4, CNOT3, CD276, CHD1L, GTF2E2,
ABRAXAS2, RLF, ENSG00000279879, RFXANK, TM9SF4, DBNL, SMPD1, WWC2, PEF1, ENSG00000273217, ENSG00000232756, SERPINB3, CBX3, LNPEP, CYB5R4, MRTFA, CD244, RNF138, CXXC1, NPHS1, DHX30, ENSG00000215237, SRPX2, AC007349.4, AC126696.1,
AL161668.1, AC017104.3, KBTBD11-AS1, TBC1D25, ENSG00000230980, FIZ1, GEMIN2, ARL14EP, ZNF790, KIAA0825, UBXN1, RHOA, BLTP3B-DT, EXOC4, VWC2L, AC021594.1, ENSG00000258658, CTSH, NTMT1, HMGN1P13, LINC01142, AL139383.1, RPL32P23, MCU, AL162391.1,
ATR, SCN5A, SNHG28, GIMAP8, MIR1301, PRKG1-AS1, IL32, DMAP1, LOC105371240, ZNF227, ENSG00000230834, ZEB2-AS1, TTYH3, TRAF3IP2-AS1, UBLCP1, ABI3, PRTFDC1, CDC42EP3, DDX28, ENSG00000216331, MPDU1, ZNF573, KRABD4, GALNT5, HADH,
GPRC5B, ZNF483, MIR23A, FUCA1, KIAA2013, ALG8, SPATA18, CD44, MIR4453HG, AC008743.1, AL359182.1, AL354861.3, BST1, RNA5SP482, AC147067.1, NFE2L3, CHST10, HNRNPAB, IRF9, ENSG00000267312, DBP, AC134312.4, GDE1, GMPPB, AL512604.3,
LINC00479, TLE1-DT, DIP2C, CEP170P1, INO80B-WBP1, IQCE, ENSG00000241456, RPL21P42, LOC101060119, PUDP, ENSG00000261353, ST6GALNAC6, ENSG00000278388, ENSG00000103472, CFAP20DC-AS1, ASB9, GUF1, AL132642.1, SLC50A1, FGFBP2, RIT1, AL009181.1, RASSF1-AS1, GSTA4, RNU6-110P,
ACER2, ENSG00000231169, FAM86EP, DLD, AL358933.1, PLEKHO2, N4BP2L1, H2BC14, LINC00354, C10orf143, HLCS, CSTA, ENSG00000255965, GATAD2B, ORC2, RAD23A, SH3GLB2, ENSG00000274055, IPPK, GSTK1, AC105398.1, TMEM167B-DT, AC024614.2, ENSG00000262728, CAVIN2,
MIPOL1, PRDM15, NQO1-DT, TET2, SNORA50C, ABHD2, NME4, ENSG00000280365, C11orf91, RDH12, MIR3142HG, HMGB2, BRI3, LOC101926948, NR2F1-AS1, ENSG00000213160, GBP3, RPL18AP4, RASSF3-AS1, ENSG00000206145, CKB, CFB, LOC100506235, SEPTIN6, AC011815.2,
TTC9, DDX55, OSBPL9P5, ENSG00000243593, MS4A3, DNPH1, LONRF3, ENSG00000254554, STBD1, COL4A3, ENSG00000269014, ZRANB2, SYNGR3, TEX10, VMP1, ENSG00000253695, CLDND1-AS1, ESRRB, ENSG00000266844, AC068234.3, WDFY4, AC022154.1, LAMP3, B3GNT4, ANKAR,
CRTC2, COG4, ZNF706, FZD6, PHPT1, LINC01703, EXT1, ENSG00000275386, ZNF107, RN7SKP192, ABCG1, EPHA4, EFNA4-EFNA3, COPA, TMEM229B, SLC43A3, ENSG00000221990, Z99289.2, LINC00901, AC005520.5, PDCL3, SLC7A10, FFAR1, ENSG00000261439, RPS18,
ENSG00000257289, DGCR8, NLRP4, ENSG00000258541, RN7SL89P, LINC01229, POC1A, MIR378A, ERH, SH2B1, ANKZF1, ZNF106, ENSG00000255835, AC112187.3, DCLRE1C, GPR183, BDNF-AS, ZNF821, SCIMP, PLEK, PLA2G2A, ENSG00000257336, NRBF2, ENSG00000271980, ENSG00000267422,
TENT5C-DT, CCHCR1, GRAMD1A, ZNF609, ZNF320, ABRAXAS1, SEC61G-DT, UFD1-AS1, C2CD3, TMEM242, LINC02159, SLC29A2, STX5, SLITRK3, AHCY, DIMT1P1, ENSG00000225138, IL27RA, CBX3P2, STRADA, ENSG00000272884, RNU6-797P, ENSG00000118976, UGT1A11P, DRC4,
ENSG00000180172, PHF2, AC015813.4, BHLHE40, CPEB4, PBXIP1, AL137784.2, AC093010.2, B4GALT6, RNU2-58P, NUDT15, LINC02289, PABPC5, CCDC61, ENSG00000235021, SP4, KDM3A, IRF5, ZNF326, EML4, ENSG00000225981, LOC124902596, MMUT, TDRD7, RPL34P9,
ZSCAN16-AS1, SEC22C, AC005899.8, BPTF, RIC8A, VANGL1, SIDT2, INF2, MST1, ANKRD55-AS1, C1orf56, USP1, DNAJC27, C11orf24, RBFA, ENSG00000244310, SYT16, FGD3, TIMM21, ARMH3, SMU1, HLA-DRB5, POLR2K, LYZ, MSL3,
RTP4, ENSG00000255513, ENSG00000260669, CAPS, LINC00158, GPR160, THAP1, TTC21B, MIR3200, RPL7L1, PLA2G2D, COBL, ENSG00000232903, SUV39H1, ENSG00000280139, ORC6, PPP1R3C, LINC01686, KCNQ5, NEMP2-DT, ENSG00000236703, ENSG00000213904, RASGRP3, PHLDA1, AC131254.2,
AC096920.1, ENSG00000267110, DUSP8, RAB40B, CEBPD, S100A7, AP002358.1, ACTC1, NDUFS6, AL392172.1, CAMK1G, LINC01276, AP001496.1, RHBDF1, ARMH1, MRE11, NRXN1-DT, ENSG00000253552, SYCE3, LRRK2, ENSG00000281676, IL5RA, SULT1B1, ENSG00000221514, SLC12A9-AS1,
CACNA2D1, AC005703.1, RNY1P11, AL136987.1, MAZ, RFX1, MAT1A, PAXIP1-DT, ENSG00000236285, SMG7-AS1, AC012615.5, LOC105376713, ENSG00000253126, JMJD4, SLC38A6, PLBD1-AS2, ATP9A, ENSG00000282527, UBE3B, ENSG00000244086, PVRIG, DOC2B, CDK1, RNU6-406P, SLC6A11,
DEDD, CASP4, ENSG00000279204, BUD23, DOCK7, NDC1, FBF1, TMEM250, KREMEN1, MOCS2, DTNB, INHBA, PRKD2, ENSG00000251079, PTPN21, ENSG00000271278, LY86-AS1, ZNF780A, LRRC42, TMEM87B, LINC03146, SLC60A2, RPS26P45, SNX4, PRKAG1,
MALAT1, CXCL14, GRIPAP1, C1QB, SLC29A1, JUP, SPRR5, PSIP1, USP20, AC027243.1, CD160, UBXN10-AS1, RAI1, CMTM3, IVNS1ABP, NEIL3, CLMN, ANKRD40, FBXW8, TXNDC17, LINC01391, DOCK10, ZNF25, AC138207.1, AC026108.1,
AC068898.1, PPP2R2D, CDKL1, RNA5SP456, AL672277.1, FO704657.1, ENSG00000272693, TERB2, AC010487.3, H4C13, ENSG00000253355, PLPP3, KAT6B, DSCR9, PHF3, MIR4435-1, PIGH, KLK8, FAM43A, TST, ENSG00000235497, COPS6, RNU5F-1, IRS4, IP6K2,
ENSG00000248925, LIMCH1, RIN3, LETM1P1, TMEM109, SLC2A3, SZRD1, MVP, ENSG00000235083, ENSG00000231294, SNRPA1-DT, ATP5MF, SLC35F5, SRGAP3-AS3, SWSAP1, SNRNP25, USP17L1, SP100, TRIT1, AC010504.1, SREBF2, METTL5, PLRG1, ENSG00000141858, FAM217B,
FANCI, DENND6B, LINC01844, AC009812.1, PSMD10, CAND1, ECEL1P2, PDXDC2P-NPIPB14P, ARHGAP11A, TENM2, PLA2G4E-AS1, PCNT, AL359551.1, F11, DANCR, AL445471.2, CCDC163, PNPLA4, NECTIN4, DUX4L18, GADD45B, AC010761.5, ST8SIA4, CDK13, CHD1,
HILPDA, SESTD1, RNU6-522P, HIVEP1, PTPN7, IGKV1D-8, TCEA1, ENSG00000151067, S1PR1, ARHGAP10, DCLK3, REEP6, CCDC18, FAM228A, MRPL1, AL020994.1, AKR1C3, POLR2J, MIDEAS-AS1, C1D, OSBPL9, ACTL8, LINC02909, RB1CC1, WBP1,
LINC01347, ENSG00000275948, AC034102.6, ENSG00000272677, PROSER2-AS1, TCHHL1, C2orf92, TRAPPC9, PPARGC1A, OSMR, RUVBL2, AC025437.4, FRG1FP, PPP1R3B, AK8, RFESD, ENSG00000239911, DKC1, PRDM6, CD1E, ENSG00000266904, SH3BP2, ANAPC13, BCAS1, ENSG00000262703,
PMM1, MMP19, SCAT8, AC068790.6, FZD10-AS1, LRBA, OGFOD3, ERCC6L2-AS1, ENSG00000237138, GIPR, RNF217, ACVR2B, FTCD, GAS2L3, MYD88, TBC1D2B, AC013356.3, TRIM6, TRA2A, SUCLG2, ENSG00000236136, ESYT3, GNRHR2, SLF1, RNU6-193P,
CECR3, BCL2L15, PTPN13, ENSG00000249085, ZNF746, N4BP2, AKAP8L, EBI3, RN7SL1, SHOX2, SGPP1, ENSG00000159239, ENSG00000237493, ENSG00000248668, LINC00589, CDK16, C8orf76, CAPN1-AS1, TXNDC12, NBPF25P, PHF20L1, PLK2, ANKRD34B, CYP4F35P, SMIM29,
OLIG2, KANK4, RN7SL688P, RAB3IP, AC018730.1, SLC25A26, TMEM170A, TMEM238L, SCAND1, USP51, HLA-DRB1, BORCS8, PITPNB, BECN2, TCTN3, NUTM1, TLR4, C1orf216, TCP11, MDM2, ATL2, NCF4-AS1, RAB36, ENSG00000270330, ADGRL1-AS1,
CRYGS, AC105105.3, AC080013.5, NSL1, SF3A3, ELMO3, CIB1, H3C4, ENSG00000277967, TRPC6P10, CHAC1, ADORA1, STIP1, DLGAP4, WDR83, TRMO, GLG1, MIR638, MAN2A2, SCARNA13, MICB, GRHPR, APEX2, PPIA, RTN1,
TFR2, MYSM1, WWP1-AS1, MTCP1, MIR4645, CIAO2B, FKBP10, STAC, ENSG00000203804, FBXL13, LOC101928295, CLEC3B, TP53I11, RDUR, NCSTN, ENSG00000259372, MRPS30, ABHD6, FAM135A-AS1, ENSG00000258469, FAT1, PSD3, PTTG1IP, DPH5, CTSD,
GALNT6, SIN3A, RAB30, EBP, C14orf119, MYH10, SHPK, AGPAT1, C1orf174, UBE2F, POLR2J2, ENSG00000237423, MKI67, IFI27L2, LINC00908, AC123912.1, TMF1, ZNF169, ACTN3, ZNF304, NFIA, AC005736.2, ENSG00000280053, OR7E14P, ADAP1,
GRHL1, GGNBP2, CPSF4L, AC010536.2, MIR4690, NFYA, AC008280.3, SLC30A7, KCNMB2, SPATA32, NOMO2, LOC105376292, ENSG00000230910, ARHGAP30, RPL34P6, NECTIN3, PDIA3, AC004975.2, AC124944.1, RTL8A, RBM4B, GRB2, SPARCL1, ZFHX4, TEX38,
TBCC, IFT140, PTPRD, SEC24D, ZNF525, ENSG00000213594, SGPP2, LINC01751, MARVELD1, ENSG00000254894, TCF19, CLK3, CDC42EP2, CNTN2, ENSG00000233058, KCNS3, FRMD4A, LAMTOR1, VEGFA, NALT1, LINC02098, MED9, LAMTOR5-AS1, GRSF1, HAS2

Factor: STAT3 (signal transducer and activator of transcription 3)
